Organism: Drosophila melanogaster
Source: FlyEnrichr library GO Biological Process 2018
Set type: genes annotated to a Gene Ontology biological process

Genes (9):
RhoGAP100F, alpha-Spec, beta-Spec, Ten-a, Ten-m, Rab3, Synj, Nlg2, brp

Gene set: maintenance of synapse structure (GO:0099558)
